# lymphomas

Organism: Homo sapiens
Source: Harmonizome dataset GeneRIF Biological Term Annotations
Set type: biological term
Association: gene-biological term associations from literature-supported statements describing functions of genes
Measurement: association by literature curation

A malignant (clonal) proliferation of B- lymphocytes or T- lymphocytes which involves the lymph nodes, bone marrow and/or extranodal sites. This category includes Non-Hodgkin lymphomas and Hodgkin lymphomas.. A cancer that affects lymphocytes that reside in the lymphatic system and in blood-forming organs.|A general term for various neoplastic diseases of the lymphoid tissue.|Any of a group of malignant tumors of lymphoid tissue that differ from HODGKIN DISEASE, being more heterogeneous with respect to malignant cell lineage, clinical course, prognosis, and therapy. The only common feature among these tumors is the absence of giant REED-STERNBERG CELLS, a characteristic of Hodgkin's disease. (Experimental Factor Ontology, EFO_0000574)

Genes (277):
KLRD1, MAF, SPRY2, STAT3, EPAS1, PAX5, XBP1, VEGFC, CDKN2A, MYC, BRAF, CXCR3, NAPRT, RB1, DNMT1, CTLA4, PDCD2, IDH2, UBE3A, IL18, HIF1A, SEC31A, TCL1A, IRF4, ABCC2,
IGLV@, PMS1, SOX11, LITAF, PPP4R1, BAX, HLA-G, NRAS, PTPRJ, MIR127, ITGAE, SELPLG, TRG, IFN1@, CDC25A, TTK, LYN, POLM, NOTCH1, MAPK1, KRAS, IL18R1, CCND2, PRDM1, AURKA,
ID2, SOCS1, ICOS, IGES, TRAF2, TNFRSF13B, IRF5, PAX7, PVT1, AICDA, CDKN1C, EGLN3, BCL6, ANPEP, PDCD1, TNFSF13, MLH1, YY1, NAMPT, PDCD1LG2, IL12A, TGFBR2, KIT, TBX21, INCENP,
CASP8, STAT6, CXCR4, TGFBR3, MAPK3, CDKN1A, ICAM1, NOTCH2, NFATC1, SLC16A1, IRF7, MIR125B2, FOXP1, MIR125B1, ELAVL1, JUNB, NTRK1, CD27, MIR21, CCND1, EGF, ABCG2, PIK3CD, FOXP3, DAPK1,
VEGFA, UCHL1, IL4I1, PAK1, NRP1, FOXO3, PIM3, BIK, CXCL12, PAG1, HNF1A, ZFYVE9, NUCLEOLIN, MMP9, DNMT3B, CXCL11, FCRL4, RPS6KB1, SIRT7, CD40, FASLG, PBK, LMO2, CCR6, BAD,
PLK1, TNFSF10, TNF, ALK, DIABLO, FAS, PLCG2, RELA, PTPN2, TP73, AKT1, TIMP1, PTEN, STAT5A, CDK6, CD19, MALT1, IL2RA, CD7, CXCL13, CT45A1, MIR17, TGFB1, BECN1, CD3G,
BNIP3, STK39, TNFSF13B, TNFRSF8, IL2, TNFSF9, RHOA, TLR4, EZH2, IL10, IL12B, SYK, CCND3, TERT, CCR9, XIAP, SATB1, ZBTB16, PRDM2, DICER1, TNFAIP3, PTPRC, ST14, SERPINA9, PON1,
KLRC1, EIF4E, CEBPB, IRF3, BRD2, CORO1C, TNFRSF9, E2F1, MYCN, MIR155, PIK3CA, EPHA7, PDGFRA, VEGFD, CIP2A, CDC42, BCL3, IGH, FLT4, CNR2, FLT1, HRK, PTGS2, NME1, CCL17,
ABCC1, MIR29A, NCAM1, IRF8, RUNX1T1, TP53, LDHA, GCSAM, GZMM, VPREB3, AGA, BIRC2, MYD88, DPP4, BCL2L1, FYN, LEF1, CCR4, CD44, ST6GAL1, BCL2, CASP7, ROR1, TRD, IL5,
CHEK2, JAM3, CDH1, FBXO10, CD274, MIR16-1, ITK, LGALS1, NFKB1, CD33, MCL1, MGMT, KDR, TYMP, MTOR, CDKN1B, MAP3K14, TCF3, CYB5B, PLCG1, CDKN2B, FCER2, MNDA, RHOH, MME,
BCL10, NGF, MIRLET7A1, JAK2, ID3, WT1, MSH2, NPM1, DPYD, IL17A, PTK6, BCL7A, BLNK, PIM1, JAK3, PIK3R5, KLHDC8B, BBC3, TGFBR1, VCAM1, IGF2BP3, BIRC3, NEWENTRY, CD99, MS4A1,
IGKV@, CD79B
